GO0016591 dna directed rna polymerase ii holoenzyme
Mus musculus, miEAA, miRWalk GO mature

microRNAs (10):
- mmu-miR-149-5p
- mmu-miR-15a-5p
- mmu-miR-181a-5p
- mmu-miR-26a-5p
- mmu-miR-297a-5p
- mmu-miR-324-3p
- mmu-miR-362-5p
- mmu-miR-425-5p
- mmu-miR-758-3p
- mmu-miR-9-5p
